Severe acute respiratory syndrome coronavirus 2: curated Gene Ontology annotations (part 1 of 2)
Source: UniProt-GOA
Evidence codes: EXP inferred from experiment; IC inferred by curator; IDA direct assay; IMP mutant phenotype; IPI physical interaction; ISS sequence or structural similarity; NAS non-traceable author statement; TAS traceable author statement

7-methylguanosine mRNA capping (biological process, GO:0006370)
- rep (Replicase polyprotein 1ab): involved in, NAS PMID:34143953; involved in, IDA PMID:32994211
- SARS-CoV-2 NSP10-NSP16 2'-O-methyltransferase complex: involved in, IDA PMID:32994211
- SARS-CoV-2 Cap(0)-replication and transcription complex: involved in, NAS PMID:34143953
- SARS-CoV-2 dimeric Cap(0)-replication and transcription complex: involved in, NAS PMID:34143953

RNA-templated transcription (biological process, GO:0001172)
- rep: involved in, ISS

entry receptor-mediated virion attachment to host cell (biological process, GO:0098670)
- S (Spike glycoprotein): involved in, IDA PMID:32132184

mRNA processing (biological process, GO:0006397)
- rep: involved in, ISS

membrane fusion (biological process, GO:0061025)
- S: involved in, IDA PMID:33493182; involved in, NAS PMID:32225176; involved in, NAS PMID:32694201
- SARS-CoV-2 cleaved Spike protein complex: involved in, NAS PMID:32225176
- SARS-CoV-2 Spike - human ACE2 receptor complex: involved in, NAS PMID:32225176
- SARS-CoV-2 uncleaved Spike protein complex: involved in, IDA PMID:33493182
- SARS-CoV-2 post-fusion S2 Spike complex: involved in, NAS PMID:32694201

negative regulation of defense response to virus (biological process, GO:0050687)
- 9b (ORF9b protein): involved in, IDA PMID:32728199
- SARS-CoV-2 9b complex: involved in, IDA PMID:32728199

negative regulation of interferon-beta production (biological process, GO:0032688)
- 8 (ORF8 protein): involved in, IDA PMID:32589897
- N (Nucleoprotein): involved in, IDA PMID:32589897
- SARS-CoV-2 nucleocapsid complex: involved in, IDA PMID:32589897
- SARS-CoV-2 ORF8 complex: involved in, IDA PMID:32589897

negative regulation of mitochondrial fission (biological process, GO:0090258)
- 9b: involved in, NAS PMID:32728199
- SARS-CoV-2 9b complex: involved in, NAS PMID:32728199

obsolete symbiont-mediated suppression of host TRAF-mediated signal transduction (biological process, GO:0039527)
- P0DTC1 (Replicase polyprotein 1a): involved in, ISS
- rep: involved in, ISS

positive regulation of NLRP3 inflammasome complex assembly (biological process, GO:1900227)
- N: involved in, IDA PMID:34341353; involved in, IMP PMID:39225180

positive regulation of RNA biosynthetic process (biological process, GO:1902680)
- rep: involved in, IMP PMID:33999154
- SARS-CoV-2 primase complex: involved in, IMP PMID:33999154

positive regulation of autophagosome assembly (biological process, GO:2000786)
- 9b: involved in, NAS PMID:32728199
- SARS-CoV-2 9b complex: involved in, NAS PMID:32728199

positive regulation of immunoglobulin mediated immune response (biological process, GO:0002891)
- 8: involved in, IDA PMID:32807944
- SARS-CoV-2 ORF8 complex: involved in, IDA PMID:32807944

positive regulation of viral entry into host cell (biological process, GO:0046598)
- S: involved in, IDA PMID:32142651; involved in, NAS PMID:32225176; involved in, NAS PMID:32694201
- SARS-CoV-2 cleaved Spike protein complex: involved in, NAS PMID:32225176
- SARS-CoV-2 uncleaved Spike protein complex: involved in, NAS PMID:32225176
- SARS-CoV-2 post-fusion S2 Spike complex: involved in, NAS PMID:32694201

positive regulation of viral genome replication (biological process, GO:0045070)
- rep: involved in, IMP PMID:33999154
- SARS-CoV-2 primase complex: involved in, IMP PMID:33999154

positive stranded viral RNA replication (biological process, GO:0039690)
- P0DTC1: involved in, ISS
- rep: involved in, ISS

protein K48-linked deubiquitination (biological process, GO:0071108)
- P0DTC1: involved in, ISS
- rep: involved in, ISS

protein K63-linked deubiquitination (biological process, GO:0070536)
- P0DTC1: involved in, ISS
- rep: involved in, ISS

protein autoprocessing (biological process, GO:0016540)
- P0DTC1: involved in, ISS
- rep: involved in, ISS

protein processing (biological process, GO:0016485)
- rep: involved in, IDA PMID:32198291
- SARS-CoV-2 main protease complex: involved in, IDA PMID:32198291

receptor-mediated endocytosis of virus by host cell (biological process, GO:0019065)
- S: involved in, NAS PMID:32225176; involved in, NAS PMID:32766577
- SARS-CoV-2 Spike - human ACE2 receptor complex: involved in, NAS PMID:32225176
- SARS-CoV-2 Spike - human CLEC4M lectin complex: involved in, NAS PMID:32766577

receptor-mediated virion attachment to host cell (biological process, GO:0046813)
- S: involved in, IDA PMID:32766577; involved in, NAS PMID:32225176; involved in, IDA in interaction with taxon 9606 PMID:33607086
- SARS-CoV-2 cleaved Spike protein complex: involved in, NAS PMID:32225176
- SARS-CoV-2 Spike - human ACE2 receptor complex: involved in, NAS PMID:32225176
- SARS-CoV-2 Spike - human CLEC4M lectin complex: involved in, IDA PMID:32766577
- SARS-CoV-2 uncleaved Spike protein complex: involved in, NAS PMID:32225176

response to host immune response (biological process, GO:0052572)
- N: involved in, IDA PMID:33184509

symbiont entry into host cell (biological process, GO:0046718)
- S: involved in, IDA PMID:32132184; involved in, IDA PMID:33607086; involved in, IDA PMID:32766577
- SARS-CoV-2 Spike - human ACE2 receptor complex: involved in, NAS PMID:32225176
- SARS-CoV-2 Spike - human CLEC4M lectin complex: involved in, IDA PMID:32766577

symbiont-mediated activation of host reticulophagy (biological process, GO:0140883)
- 3a (ORF3a protein): involved in, IDA PMID:35239449

symbiont-mediated disruption of host tissue (biological process, GO:0141146)
- S: involved in, EXP PMID:33051876; involved in, EXP PMID:33827113; involved in, EXP PMID:34157282

symbiont-mediated evasion of host innate immune response (biological process, GO:0141043)
- P0DTC1: involved in, IDA PMID:38652662

symbiont-mediated evasion of mRNA degradation by host via mRNA cap methylation (biological process, GO:0039699)
- rep: involved in, IDA PMID:33072893; involved in, ISS PMID:20421945

symbiont-mediated perturbation of host autophagy (biological process, GO:0075071)
- P0DTC1: involved in, ISS
- rep: involved in, ISS

symbiont-mediated perturbation of host cell endomembrane system (biological process, GO:0052025)
- E (Envelope small membrane protein): involved in, EXP PMID:32754056

symbiont-mediated perturbation of host defense response (biological process, GO:0052031)
- 8: involved in, IDA PMID:33723527

symbiont-mediated perturbation of host translation (biological process, GO:0019057)
- P0DTC1: involved in, IDA PMID:39773525; involved in, IDA PMID:37073102; involved in, IDA PMID:38814682
- rep: involved in, IDA PMID:39773525; involved in, IDA PMID:37073102; involved in, IDA PMID:38814682

symbiont-mediated suppression of host ISG15-protein conjugation (biological process, GO:0039579)
- P0DTC1: involved in, ISS
- 6 (ORF6 protein): involved in, EXP PMID:32529952
- rep: involved in, ISS

symbiont-mediated suppression of host NF-kappaB cascade (biological process, GO:0085034)
- P0DTC1: involved in, ISS
- rep: involved in, ISS

symbiont-mediated suppression of host anti-inflammatory cytokine signaling (biological process, GO:0141174)
- 8: involved in, EXP PMID:33723527

symbiont-mediated suppression of host antigen processing and presentation of peptide antigen via MHC class I (biological process, GO:0046776)
- 8: involved in, IDA PMID:34021074
- SARS-CoV-2 ORF8 complex: involved in, IDA PMID:34021074

symbiont-mediated suppression of host cGAS-STING signal transduction (biological process, GO:0141074)
- rep: involved in, IDA PMID:38652662

symbiont-mediated suppression of host cytoplasmic pattern recognition receptor signaling pathway via inhibition of IRF3 activity (biological process, GO:0039548)
- P0DTC1: involved in, ISS
- rep: involved in, IDA PMID:33637958; involved in, ISS
- 6: involved in, IDA PMID:32979938

symbiont-mediated suppression of host cytoplasmic pattern recognition receptor signaling pathway via inhibition of MAVS activity (biological process, GO:0039545)
- M (Membrane protein): involved in, IDA PMID:33110251
- 9b: involved in, IDA PMID:32728199

symbiont-mediated suppression of host innate immune response (biological process, GO:0052170)
- rep: involved in, IDA PMID:35878012; involved in, IDA PMID:35594856

symbiont-mediated suppression of host mRNA export from nucleus (biological process, GO:0039522)
- rep: involved in, IDA PMID:33547084

symbiont-mediated suppression of host mRNA splicing (biological process, GO:0046780)
- rep: involved in, IDA PMID:33080218

symbiont-mediated suppression of host toll-like receptor signaling pathway (biological process, GO:0039722)
- P0DTC1: involved in, ISS
- rep: involved in, ISS

symbiont-mediated suppression of host translation (biological process, GO:0039604)
- P0DTC1: involved in, ISS
- rep: involved in, ISS

symbiont-mediated suppression of host translation initiation (biological process, GO:0039606)
- rep: involved in, IDA (part of symbiont-mediated suppression of host innate immune response) PMID:35878012

symbiont-mediated suppression of host type I interferon-mediated signaling pathway (biological process, GO:0039502)
- P0DTC1: involved in, ISS
- N: involved in, ISS PMID:28148787
- rep: involved in, ISS
- 9b: involved in, IDA PMID:32728199
- SARS-CoV-2 9b complex: involved in, IDA PMID:32728199

transmembrane transport (biological process, GO:0055085)
- 3a: involved in, IDA PMID:32587976
- SARS-CoV-2 3a complex: involved in, IDA PMID:32587976

viral RNA genome packaging (biological process, GO:0019074)
- N: involved in, NAS PMID:31594639
- SARS-CoV-2 nucleocapsid complex: involved in, NAS PMID:31594639

viral RNA genome replication (biological process, GO:0039694)
- rep: involved in, IDA PMID:32783916; involved in, NAS PMID:32277040; involved in, NAS PMID:34143953
- P0DTC1: involved in, ISS
- SARS-CoV-2 main protease complex: involved in, IDA PMID:32198291
- SARS-CoV-2 NSP9 complex: involved in, NAS PMID:14962394
- SARS-CoV-2 NSP15 complex: involved in, NAS PMID:32304108
- SARS-CoV-2 NSP3-NSP4-NSP6 complex: involved in, NAS PMID:23943763
- SARS-CoV-2 3'-5' exoribonuclease proof-reading complex: involved in, IDA PMID:33821277
- SARS-CoV-2 polymerase complex: involved in, NAS PMID:32277040
- SARS-CoV-2 replication and transcription complex: involved in, NAS PMID:32277040
- SARS-CoV-2 Cap(0)-replication and transcription complex: involved in, NAS PMID:34143953
- SARS-CoV-2 dimeric Cap(0)-replication and transcription complex: involved in, NAS PMID:34143953

viral life cycle (biological process, GO:0019058)
- S: involved in, NAS PMID:33737693
- SARS-CoV-2 Spike - human ACE2-SLC6A19 complex: involved in, NAS PMID:33737693

viral protein processing (biological process, GO:0019082)
- rep: involved in, IDA PMID:33864621; involved in, IDA PMID:32382072

viral replication complex formation and maintenance (biological process, GO:0046786)
- rep: involved in, NAS PMID:23943763
- SARS-CoV-2 NSP3-NSP4-NSP6 complex: involved in, NAS PMID:23943763

viral transcription (biological process, GO:0019083)
- rep: involved in, ISS

virion attachment to host cell (biological process, GO:0019062)
- S: involved in, IDA PMID:34599882

3'-5' exonuclease activity (molecular function, GO:0008408)
- rep: enables, IDA (part of viral RNA genome replication) PMID:32938769

3'-5'-RNA exonuclease activity (molecular function, GO:0000175)
- rep: enables, TAS; enables, ISS
- SARS-CoV-2 3'-5' exoribonuclease proof-reading complex: enables, IDA PMID:33821277
- SARS-CoV-2 Cap(0)-replication and transcription complex: enables, IDA PMID:33821277
- SARS-CoV-2 dimeric Cap(0)-replication and transcription complex: enables, IDA PMID:33821277

5'-3' RNA helicase activity (molecular function, GO:0032574)
- rep: enables, TAS

5'-3' RNA polymerase activity (molecular function, GO:0034062)
- rep: enables, EXP PMID:32358203; enables, EXP PMID:32526208; enables, EXP PMID:32438371

ATP hydrolysis activity (molecular function, GO:0016887)
- rep: enables, ISS

ISG15-specific peptidase activity (molecular function, GO:0019785)
- rep: enables, TAS; enables, IDA (occurs in cytoplasm; has input UniProtKB:Q14653; directly negatively regulates DNA-binding transcription factor activity) PMID:32726803; enables, IDA (occurs in cytoplasm; has input UniProtKB:Q9BYX4) PMID:33727702
- P0DTC1: enables, IDA (has input UniProtKB:Q86WV6; part of symbiont-mediated evasion of host innate immune response) PMID:38652662; enables, ISS; enables, TAS

MHC class I protein binding (molecular function, GO:0042288)
- N: enables, EXP (has input UniProtKB:P61769; has input UniProtKB:Q861F7) PMID:33521593; enables, EXP (has input UniProtKB:Q861F7; has input UniProtKB:P61769) PMID:33521593

RNA binding (molecular function, GO:0003723)
- rep: enables, IDA PMID:32438371; enables, IDA (part of symbiont-mediated suppression of host mRNA splicing; occurs in nucleus) PMID:33080218
- N: enables, EXP PMID:33247108; enables, EXP (has input RNAcentral:URS00026814A2_2697049) PMID:35883485; enables, IPI with RNAcentral:URS00026814A2_2697049 PMID:35883485
- SARS-CoV-2 NSP10-NSP16 2'-O-methyltransferase complex: enables, IPI PMID:32994211
- SARS-CoV-2 primase complex: enables, IMP PMID:33999154

RNA endonuclease activity producing 3'-phosphomonoesters, hydrolytic mechanism (molecular function, GO:0016892)
- rep: enables, TAS

RNA helicase activity (molecular function, GO:0003724)
- rep: enables, IDA (part of viral RNA genome replication; directly positively regulates RNA-directed RNA polymerase activity) PMID:32783916
- SARS-CoV-2 replication and transcription complex: enables, IDA PMID:33208736
- SARS-CoV-2 Cap(0)-replication and transcription complex: enables, IDA PMID:33208736
- SARS-CoV-2 dimeric Cap(0)-replication and transcription complex: enables, IDA PMID:33208736

RNA stem-loop binding (molecular function, GO:0035613)
- N: enables, IDA PMID:34095780; enables, IMP PMID:34095780

RNA-directed RNA polymerase activity (molecular function, GO:0003968)
- rep: enables, TAS; enables, IDA (part of viral RNA genome replication; directly positively regulates mRNA 5'-cap (guanine-N7-)-methyltransferase activity; directly positively regulates protein binding; directly positively regulates molecular condensate scaffold activity) PMID:32783916; enables, ISS
- SARS-CoV-2 replication and transcription complex: enables, NAS PMID:32783916
- SARS-CoV-2 Cap(0)-replication and transcription complex: enables, NAS PMID:32783916
- SARS-CoV-2 dimeric Cap(0)-replication and transcription complex: enables, NAS PMID:32783916

S-adenosyl-L-methionine binding (molecular function, GO:1904047)
- SARS-CoV-2 NSP10-NSP16 2'-O-methyltransferase complex: enables, IPI PMID:32994211

copper ion binding (molecular function, GO:0005507)
- rep: enables, IMP (has input ChEBI:29036) PMID:35658408; enables, IPI with ChEBI:29036 PMID:35658408

cysteine-type deubiquitinase activity (molecular function, GO:0004843)
- rep: enables, EXP PMID:32726803
- P0DTC1: enables, EXP PMID:32726803

cysteine-type endopeptidase activity (molecular function, GO:0004197)
- rep: enables, TAS; enables, IDA (part of viral protein processing; directly positively regulates protein binding) PMID:33864621; enables, ISS
- P0DTC1: enables, ISS; enables, IDA (has input UniProtKB:Q9NXH9; part of symbiont-mediated perturbation of host translation) PMID:37073102; enables, IDA (has input UniProtKB:Q9NXH9; part of symbiont-mediated perturbation of host translation) PMID:38814682

cysteine-type peptidase activity (molecular function, GO:0008234)
- P0DTC1: enables, IDA PMID:32198291
- rep: enables, IDA PMID:32198291

cytokine activity (molecular function, GO:0005125)
- 8: enables, IDA PMID:33723527

double-stranded RNA binding (molecular function, GO:0003725)
- SARS-CoV-2 3'-5' exoribonuclease proof-reading complex: enables, IDA PMID:33821277
- SARS-CoV-2 replication and transcription complex: enables, IPI PMID:32783916
- SARS-CoV-2 Cap(0)-replication and transcription complex: enables, IPI PMID:34143953
- SARS-CoV-2 dimeric Cap(0)-replication and transcription complex: enables, IPI PMID:34143953

endopeptidase activity (molecular function, GO:0004175)
- SARS-CoV-2 main protease complex: enables, IDA PMID:32198291

fusogenic activity (molecular function, GO:0140522)
- S: enables, IDA PMID:32374457

guanylyltransferase activity (molecular function, GO:0070568)
- SARS-CoV-2 replication and transcription complex: enables, IDA PMID:33232691
- SARS-CoV-2 Cap(0)-replication and transcription complex: enables, IDA PMID:33232691
- SARS-CoV-2 dimeric Cap(0)-replication and transcription complex: enables, IDA PMID:33232691
